Organism: Homo sapiens
Source: Harmonizome dataset TargetScan Predicted Conserved microRNA Targets
Set type: microRNA
Association: target gene-microRNA associations predicted using conserved miRNA seed sequences
Measurement: association by computational motif search

Genes (255):
PPID, HOXC9, CXCL14, TRAPPC3, RHOH, SLC39A11, A1CF, TSHZ1, KCTD1, GRIK2, HDGF, FKTN, ROBO2, PIP5K1C, ATP2B1, ITGB1BP1, C3orf62, UQCRQ, SORL1, OCA2, MACF1, LMCD1, TCF12, SHROOM3, MAP6,
SLC37A1, LINC01205, GNAO1, CABP7, SERTAD1, SLC7A14, LMO3, TYW2, CP, HBEGF, ZNF286A, MS4A14, PRRX1, ZNF286B, ATM, EPHA3, SPAST, DUSP7, ILDR2, CCNYL1, SRXN1, SORCS1, EMILIN1, MAP4K4, SLC25A26,
SATB2, ARID5A, GRIK3, RBPMS2, TMPRSS11F, MPEG1, OPCML, SHOX2, FOXP2, IL12B, GFPT1, ATG7, SIK1, BEGAIN, AGAP2, TBC1D22B, YOD1, RNF19A, NEUROD2, YWHAE, SLC25A42, SKP1, CDK17, HYCC2, KIF17,
FAM117A, EML4, TOMM70, TEP1, CDC42EP3, CACNA1B, ZFP3, CASP14, HSPE1-MOB4, ASH1L, KLHL18, MOB4, RASSF3, MSANTD3-TMEFF1, MMP2, DUS2, TMEFF1, INO80, SNX27, LHX8, HNRNPDL, BTBD3, KERA, IL36RN, IPMK,
COL1A1, ITPKB, CLEC16A, PCDHA7, PCDHA4, PCDHA5, ZNF706, PCDHA6, PCDHA1, PCDHA3, PDE3A, PCDHA9, PCDHA8, LRRC8A, PCDHA2, PCDHAC1, PCDHA10, PCDHA11, PCDHAC2, PCDHA12, PCDHA13, CASC3, CRIM1, NHSL3, PCGF3,
RHOU, TMPRSS15, LRCH4, NYAP2, LRRIQ3, KLHL3, CELF1, WDR55, FOXO1, SCN11A, NLK, MTDH, SH3BP2, ASPH, R3HDM2, CLVS1, DHX15, UNK, HMGA2, SLC25A27, CDIN1, ZHX3, HNRNPF, KCMF1, LMX1B,
FGF14, SPATA8, PARVA, DDR1, BRD4, LRRN3, SSR3, PODN, BTG1, MXD1, PRELP, ZFHX4, RGS4, RAB8B, NAV2, TANC2, GK5, SERPINH1, CFAP97D1, C19orf73, CLIP3, LIMD2, CBR4, PRKCA, HIPK3,
C2orf69, SMARCD1, SMIM21, ZDHHC3, RALGAPB, SETD1B, HNRNPA2B1, SOX10, NR2F2, KDM6B, RAB24, ELMOD1, PSD2, KPNA3, SLC2A12, RORC, PPP3CA, NOVA1, NETO1, B3GNT9, KCNJ9, GP5, ANTXR2, PTCHD1, WDTC1,
EPHA7, BHLHE41, RUNX1T1, LARP1, FAT2, EPB41, SPCS3, ANKRD13B, RIMKLB, TSPAN5, NFAT5, GATC, AKT2, AFF4, TK2, ALX4, ZFHX3, RASL10B, PCLO, SOX12, GATAD2B, HLF, COL19A1, DCX, DPYSL3,
CALM1, KLF12, NFIA, SMAD4, B3GNT7, YAF2, ERG, RNF169, RORA, SLC6A20, KLHL24, GSK3B, OTULINL, TMEM178B, PAX6, CNP, HIF1AN, METTL8, POU2F1, FNDC3B, ESRRG, ZNF516, SYNPO2, VPS13D, MBNL3,
SYT2, DPY19L3, FUT9, SLC25A53, SLC6A6

Gene list: hsa-miR-4711-3p
Link: http://www.targetscan.org/cgi-bin/targetscan/vert_70/targetscan.cgi?mirg=hsa-miR-4711-3p
